clear WBPhenotype:0001010
Caenorhabditis elegans, WormEnrichr library RNAi Phenotypes WormBase 2018

Set type: genes associated with a phenotype

Genes (220):
T24H10.1, sdhb-1, bbln-1, slcf-1, puf-9, lin-7, rle-1, drl-1, pan-1, aps-1, dyn-1, vha-4, vps-35, sqv-2, Y38E10A.33, glrx-5, snr-7, F45E6.1, Y37H9A.5, ost-1, hpo-34, fah-1, snr-3, npp-2, laat-1,
arx-2, sft-4, apl-1, mrpl-41, F28C6.8, F55F10.1, C52E4.12, rpl-35A, lpd-3, fath-1, egl-19, peb-1, vha-5, T14B4.3, ifa-3, duox-2, pcf-11, pbs-6, mrpl-37, natc-1, bli-3, clr-1, osr-1, F23F1.5, C47E12.2,
psd-1, rpn-11, sars-2, npr-35, cyk-1, Y51H7C.41, crb-1, elt-2, mrps-18.C, skp-1, rpb-6, mup-4, sart-3, nhr-25, rheb-1, gfm-1, F25H2.4, cct-2, C52E4.7, ints-7, asg-2, cyp-13A8, calu-1, nmt-1, ifo-1,
mtch-1, pdha-1, Y47G6A.9, ZK1127.4, eps-8, qua-1, ZK1236.5, klo-1, ceh-6, F45H10.2, gss-1, prx-12, Y71H2AM.20, hut-1, F09E5.11, spl-1, pod-2, cox-16, mdt-15, ntfc-1, vha-6, toc-1, mrpl-50, dpy-2, apa-2,
algn-2, npp-3, cye-1, adt-2, flr-1, cox-5B, cdgs-1, prp-8, sdha-1, ribo-1, tkt-1, epg-5, tra-1, Y48B6A.13, cct-1, gspd-1, mvk-1, C17C3.5, M57.2, H41C03.1, F10E7.5, npp-21, dnc-1, cytb-5.1, rab-10,
sbp-1, saps-1, agef-1, wrn-1, mrps-10, pdi-2, let-767, mlt-3, taf-1, bcs-1, swsn-3, cogc-4, snpc-1.1, fat-6, vars-1, cogc-3, M03F4.6, nhx-2, lmp-1, mrps-2, T21B10.3, dohh-1, dpy-10, cyl-1, rpt-6,
ZK1236.9, unc-32, dve-1, Y38E10A.24, pbs-3, vab-10, tag-335, rpn-6.1, hmgr-1, dct-18, spt-5, cox-15, sdhd-1, usp-39, eas-1, bus-24, F37B12.3, tag-297, syx-18, mrp-5, col-177, mct-6, pept-1, scc-2, enol-1,
sucg-1, icd-1, T09A5.5, mua-6, F10E7.9, ttc-4, copb-1, alg-1, F53G12.18, uaf-2, syx-5, osm-7, cox-6B, ech-6, rog-1, klo-2, copz-1, prx-5, C25A1.16, vps-37, hel-1, pars-2, gcy-33, ykt-6, tln-1,
mua-3, sec-62, cct-6, snap-1, zig-6, miz-1, E03H4.8, ddl-3, let-607, srg-69, cchl-1, nola-3, fat-7, Y51H7BR.8, lam-1, F10E7.6, Y54G11A.17, T14B4.19, C16A11.4, mrps-14
